Organism: Homo sapiens
Source: Harmonizome dataset GO Biological Process Annotations 2023
Set type: biological process
Association: gene-biological process associations from curated gene annotations
Measurement: association by literature curation

Genes (19):
PPP1R15A CD300A CALM3 PDGFRB AGTR2 CALM2 PPP1R14D HSP90AB1 ITGA1 PPP1R12A MAGI2 MTOR PTPA PTPRC FCRL3 PPP1R15B GNA12 CALM1 CD33

Set: positive regulation of phosphoprotein phosphatase activity
Any process that activates or increases the activity of a phosphoprotein phosphatase. (Gene Ontology, GO_0032516)
Link: http://amigo.geneontology.org/amigo/term/GO_0032516
